Organism: Mus musculus
Source: CellMarker 2.0
Tissue: Embryo
Condition: normal

Marker genes (4):
- Cd34 (CD34 antigen): review (PMID 34928315)
- Cd7 (CD7 antigen): review (PMID 34928315)
- Ptprc (protein tyrosine phosphatase receptor type C): review (PMID 34928315)
- Thy1 (thymus cell antigen 1, theta): reported as CD90; review (PMID 34928315)

Cell type: Hematopoietic progenitor cell, Embryo
Cell Ontology: CL:0002031
Papers: Modeling human yolk sac hematopoiesis with pluripotent stem cells. The Journal of experimental medicine 2021 (PMID 34928315)
